Disease: Vitreoretinopathy with Phalangeal Epiphyseal Dysplasia
Species: Homo sapiens
Database: Rat Genome Database disease ontology annotations
Identifier: DOID:9003716
Synonyms: VPED
Parent terms: is a osteochondrodysplasia; is a retinal disease; is a Hereditary Eye Diseases
Evidence codes: IAGP association of genotype and phenotype

Genes annotated directly (1):
- COL2A1 (collagen type II alpha 1 chain): IAGP from OMIM; IAGP from ClinVar PMID:12205109; IAGP from ClinVar PMID:12429249; 8 more
